Organism: Homo sapiens
Source: Harmonizome dataset HMDB Metabolites of Enzymes
Set type: metabolite
Association: protein-metabolite associations by manual literature curation
Measurement: association by literature curation

Genes (34):
- PNLIPRP2 (pancreatic lipase related protein 2 (gene/pseudogene))
- CES1 (carboxylesterase 1)
- APOA4 (apolipoprotein A4)
- APOB (apolipoprotein B)
- DGAT2 (diacylglycerol O-acyltransferase 2)
- APOA1 (apolipoprotein A1)
- PNPLA4 (patatin like domain 4, phospholipase and triacylglycerol lipase)
- MOGAT3 (monoacylglycerol O-acyltransferase 3)
- MGLL (monoglyceride lipase)
- SLC27A1 (solute carrier family 27 member 1)
- LIPG (lipase G, endothelial type)
- PNLIPRP1 (pancreatic lipase related protein 1)
- LPL (lipoprotein lipase)
- LIPE (lipase E, hormone sensitive type)
- PLB1 (phospholipase B1)
- CPT1B (carnitine palmitoyltransferase 1B)
- APOC3 (apolipoprotein C3)
- DGAT1 (diacylglycerol O-acyltransferase 1)
- CEL (carboxyl ester lipase)
- CD36 (CD36 molecule (CD36 blood group))
- PNLIP (pancreatic lipase)
- MTTP (microsomal triglyceride transfer protein)
- LIPA (lipase A, lysosomal acid type)
- CPT1A (carnitine palmitoyltransferase 1A)
- PNPLA3 (patatin like domain 3, 1-acylglycerol-3-phosphate O-acyltransferase)
- CETP (cholesteryl ester transfer protein)
- CPT2 (carnitine palmitoyltransferase 2)
- MOGAT1 (monoacylglycerol O-acyltransferase 1)
- P4HB (prolyl 4-hydroxylase subunit beta)
- APOE (apolipoprotein E)
- LIPF (lipase F, gastric type)
- LIPC (lipase C, hepatic type)
- MOGAT2 (monoacylglycerol O-acyltransferase 2)
- APOA5 (apolipoprotein A5)

Gene set: TG(20:3(5Z,8Z,11Z)/22:5(7Z,10Z,13Z,16Z,19Z)/20:4(8Z,11Z,14Z,17Z))
Link: http://www.hmdb.ca/metabolites/HMDB51368
